Organism: Homo sapiens
Source: ChEA3 tissue library, pancreas
Content: genes co-expressed with the factor in samples of this tissue

Co-expressed genes (300):
ZFP14, AK9, ZNF529, ICA1L, RP11-33B1.1, ZNF439, SGK3, SNTG1, ZNF382, RIMS2, ZNF791, AGO3, ZNF835, ZNF280D, FAM153CP, JAKMIP2, MBD5, MAPK10, CACNA1D, N4BP2L2, GNB5, SSBP2, GPALPP1, SEPTIN7P2, KLHL3,
WHAMMP3, FBXL2, ZNF490, ZNF891, RP11-586D19.1, PMCHL2, SENP7, LRRC37B, SCAI, INPP5B, TSGA10, ABCA5, ZNF583, ZBTB37, ZMYM5, ZNF347, NRXN1, ZC3H6, IFT38, LRP2BP, SHPRH, ZNF426, ZNF44, CTD-2554C21.2, RP11-176H8.1,
EPC1, SPATA6L, DET1, PLA2G4C, POLK, RGS17, ZNF225, SERPINA10, GOLGA8N, ZNF875, KCNJ6, CARINH, SDCCAG8, SETDB2, MAGI2, FRRS1L, CERKL, SLC25A53, THAP6, CEP126, DDX25, TRAPPC2, C2orf92, ZNF527, ZNF264,
FAM47E, ZNF573, NPAP1, DAPK2, ZNF383, MLYCD, RGS22, GRIA2, ZNF557, CLVS1, BBIP1, CCDC91, AIG1, KANSL1L, KCNMB2, ZNF483, MYT1L, EFCAB5, ZNF793, FGF12, PPP1R3E, FRY, ZNF226, NMNAT1, LRCH3,
ARHGEF9, SNTG2, ZNF451, NMRK1, PIAS1, UNC79, SOX6, VPS13C, SGSM1, MIA2, ZNF596, KRABD2, HERC1, UPB1, RNF115, BRD10, DYNC1I1, RP11-1023L17.1, HYDIN2, IRAK4, ELF2, RIC3, CNNM2, GUSBP2, ZNF619,
USP8, ARSG, ACSL6, PRXL2C, NIM1K, CNKSR3, XRN1, KIF3A, MLANA, MYO3A, ABCC9, DTWD1, ZNF345, ATCAY, TRIM13, LYRM7, DMAC2L, YIPF6, DRC8, FGGY, ZNF585A, PAK3, CATSPER2, ZNF37A, CEP63,
ST18, NAIP, PPP2R2B, ZNF250, DNAH6, ZNF660, ST7L, KIAA0586, CDH18, ZNF506, PCDHGA8, ZNF442, TOGARAM1, ZNF675, ZMYM6, ATXN2, ZNF585B, BCLAF3, ZNF19, KRIT1, ZNF717, ZNF599, ZNF844, PDE1B, DRC3,
N4BP2L1, HERC2P5, IDNK, ACACB, CCDC62, ZNF554, ZNF136, OPHN1, GRIA3, MCTP2, ASH1L, FCAR, SLC8A3, ZNF397, CCDC32, HERC2P8, MCPH1, FAM227A, DNAI4, NPHP1, XPNPEP3, PCDHGA6, GALK2, RPP14, AKAP6,
YAF2, USP49, RUNX1T1, ZNF843, PCDHGA5, TMOD2, ZNF570, ZNF790, MRNIP, CCDC66, UNC80, CCDC30, SCN3B, TM2D3, RAB3IP, LHFPL5, ZNF766, FAM153B, PALS2, MR1, PPM1K, CREBRF, RP11-722G7.1, ULK4, ZNF605,
ZC3H8, RP11-504P24.3, PABPC1P11, EVI5, CRBN, TRMT10B, EFCAB6, CYP4V2, POU5F2, TXNDC15, RUFY3, SCRN3, LRRC57, PCDHA9, ZNF667, C17orf75, SLC2A11, ANKRD36BP2, SYT17, CLASP2, TMEM192, RP11-153I24.5, TMEM116, IRAK1BP1, CLHC1,
NMNAT3, SLC60A2, ITPR1, PDCD6IPP2, NSG1, AP4S1, GTF2IRD2B, GANC, ZNF25, SPRYD4, ANKRD12, STXBP5L, LRIG2, PTGR2, YIPF4, PIPOX, SCIN, NOL4, GRK3, LRRC36, TRPM6, MTERF4, ZNF542P, SLC6A4, SNAP25,
CHMP1B2P, ATAD3C, GPR155, MLIP, AC145141.1, NSUN6, ZNF101, ZNF441, SAMD3, ZNF141, METTL6, EFHC1, HS6ST3, ABI2, ZNF709, GPATCH2L, GABPB2, AC026369.1, SIDT1, PINLYP, DNAJC24, CRYBB2P1, PRLHR, TMEM78, SSTR2

Transcription factor: CARF (calcium responsive transcription factor)
